PMC6515079 F10
Homo sapiens, Enrichr library PFOCR Pathways 2023

Study: PMC6515079
Set type: genes read from a pathway figure of a published paper
Resource: https://pfocr.wikipathways.org/

Genes (18):
MSH3 HSPA9 HES6 ALDOA HSPA8 CD59B YWHAG PRDX1 HOOK1 NACA KRT10 KHSRP CD59 RPSA HNRNPK NONO PHB1 HNRNPC
